GO term: negative regulation of vascular associated smooth muscle cell migration
Species: Sus scrofa
Database: Gene Ontology annotations
Description: Any process that stops, prevents or reduces the frequency, rate or extent of vascular associated smooth muscle cell migration.
Identifier: GO:1904753
Synonyms: down regulation of vascular associated smooth muscle cell migration; down regulation of vascular smooth muscle cell migration; down-regulation of vascular associated smooth muscle cell migration; down-regulation of vascular smooth muscle cell migration; downregulation of vascular associated smooth muscle cell migration; downregulation of vascular smooth muscle cell migration
Parent terms: is a negative regulation of smooth muscle cell migration; is a regulation of vascular associated smooth muscle cell migration
Regulates: negatively regulates vascular associated smooth muscle cell migration
Aspect: biological process
Evidence codes: IEA electronic annotation; IMP mutant phenotype

Genes annotated directly (3):
- GPER1 (G protein-coupled estrogen receptor 1): involved in, IMP PMID:23840305
- ADIPOQ (adiponectin, C1Q and collagen domain containing): involved in, IEA
- MYOCD (myocardin): involved in, IEA
